# Central visual impairment

Organism: Homo sapiens
Source: DisGeNET, all sources
Class: Disease or Syndrome

Score 0.3 or more (1):
- VAMP2 (vesicle associated membrane protein 2)

Score 0.1 to 0.3 (115):
- PGAP1 (post-GPI attachment to proteins inositol deacylase 1)
- NR2F1 (nuclear receptor subfamily 2 group F member 1)
- AMPD2 (adenosine monophosphate deaminase 2)
- SLC25A4 (solute carrier family 25 member 4)
- ARHGDIA (Rho GDP dissociation inhibitor alpha)
- ASNS (asparagine synthetase (glutamine-hydrolyzing))
- CACNA1B (calcium voltage-gated channel subunit alpha1 B)
- CACNA1D (calcium voltage-gated channel subunit alpha1 D)
- CACNA1E (calcium voltage-gated channel subunit alpha1 E)
- CLCN4 (Cl-/H+ antiporter 4)
- TIMM8A (translocase of inner mitochondrial membrane 8A)
- DIAPH1 (diaphanous related formin 1)
- ATN1 (atrophin 1)
- GABRB1 (gamma-aminobutyric acid type A receptor subunit beta1)
- GABRB2 (gamma-aminobutyric acid type A receptor subunit beta2)
- GNB1 (G protein subunit beta 1)
- GRIK2 (glutamate ionotropic receptor kainate type subunit 2)
- GRIN2D (glutamate ionotropic receptor NMDA type subunit 2D)
- HNMT (histamine N-methyltransferase)
- NDST1 (N-deacetylase and N-sulfotransferase 1)
- KIF5A (kinesin family member 5A)
- MT-TC (mitochondrially encoded tRNA cysteine)
- MT-CO1 (mitochondrially encoded cytochrome c oxidase I)
- MT-CO2 (mitochondrially encoded cytochrome c oxidase II)
- MT-CO3 (mitochondrially encoded cytochrome c oxidase III)
- MT-CYB (mitochondrially encoded cytochrome b)
- MT-ND1 (mitochondrially encoded NADH dehydrogenase 1)
- MT-ND5 (mitochondrially encoded NADH dehydrogenase 5)
- MT-ND6 (mitochondrially encoded NADH dehydrogenase 6)
- MT-TF (mitochondrially encoded tRNA phenylalanine)
- MT-TK (mitochondrially encoded tRNA lysine)
- MT-TL1 (mitochondrially encoded tRNA leucine 1 (UUA/G))
- MT-TQ (mitochondrially encoded tRNA glutamine)
- MT-TS1 (mitochondrially encoded tRNA serine 1 (UCN))
- MT-TS2 (mitochondrially encoded tRNA serine 2 (AGU/C))
- MT-TV (mitochondrially encoded tRNA valine)
- MT-TW (mitochondrially encoded tRNA tryptophan)
- NAGA (alpha-N-acetylgalactosaminidase)
- NEUROD2 (neuronal differentiation 2)
- PIGA (phosphatidylinositol glycan anchor biosynthesis class A)
- PIGC (phosphatidylinositol glycan anchor biosynthesis class C)
- POLG (DNA polymerase gamma, catalytic subunit)
- CLIP1 (CAP-Gly domain containing linker protein 1)
- SARS1 (seryl-tRNA synthetase 1)
- SCN1A (sodium voltage-gated channel alpha subunit 1)
- SCN9A (sodium voltage-gated channel alpha subunit 9)
- ST3GAL3 (ST3 beta-galactoside alpha-2,3-sialyltransferase 3)
- SON (SON DNA and RNA binding protein)
- CDKL5 (cyclin dependent kinase like 5)
- SLC35A2 (solute carrier family 35 member A2)
- EZR (ezrin)
- TUSC3 (tumor suppressor candidate 3)
- KAT6A (lysine acetyltransferase 6A)
- PRSS12 (serine protease 12)
- CRADD (CARD and death domain containing adaptor protein)
- DPM1 (dolichyl-phosphate mannosyltransferase subunit 1, catalytic)
- ST3GAL5 (ST3 beta-galactoside alpha-2,3-sialyltransferase 5)
- AIMP1 (aminoacyl tRNA synthetase complex interacting multifunctional protein 1)
- COPB2 (coat protein complex I subunit beta 2)
- MED23 (mediator complex subunit 23)
- TECR (trans-2,3-enoyl-CoA reductase)
- CERT1 (ceramide transporter 1)
- WARS2 (tryptophanyl tRNA synthetase 2, mitochondrial)
- COG5 (component of oligomeric golgi complex 5)
- KDM5B (lysine demethylase 5B)
- POLG2 (DNA polymerase gamma 2, accessory subunit)
- MAN1B1 (mannosidase alpha class 1B member 1)
- RNF13 (ring finger protein 13)
- RAB3GAP1 (RAB3 GTPase activating protein catalytic subunit 1)
- RAB18 (RAB18, member RAS oncogene family)
- TNIK (TRAF2 and NCK interacting kinase)
- EMC1 (ER membrane protein complex subunit 1)
- POGZ (pogo transposable element derived with ZNF domain)
- WASHC4 (WASH complex subunit 4)
- ADNP (activity dependent neuroprotector homeobox)
- FRRS1L (ferric chelate reductase 1 like)
- RAB3GAP2 (RAB3 GTPase activating non-catalytic protein subunit 2)
- PARS2 (prolyl-tRNA synthetase 2, mitochondrial)
- PHGDH (phosphoglycerate dehydrogenase)
- COQ2 (coenzyme Q2, polyprenyltransferase)
- DCPS (decapping enzyme, scavenger)
- RRM2B (ribonucleotide reductase regulatory TP53 inducible subunit M2B)
- SLC45A1 (solute carrier family 45 member 1)
- TRAPPC12 (trafficking protein particle complex subunit 12)
- CRBN (cereblon)
- PIGP (phosphatidylinositol glycan anchor biosynthesis class P)
- RSRC1 (arginine and serine rich coiled-coil 1)
- P4HTM (prolyl 4-hydroxylase, transmembrane)
- CC2D1A (coiled-coil and C2 domain containing 1A)
- NSUN2 (NOP2/Sun RNA methyltransferase 2)
- LINS1 (lines homolog 1)
- VPS11 (VPS11 core subunit of CORVET and HOPS complexes)
- TWNK (twinkle mtDNA helicase)
- FMN2 (formin 2)
- CCDC47 (coiled-coil domain containing 47)
- FERRY3 (FERRY endosomal RAB5 effector complex subunit 3)
- PDSS2 (decaprenyl diphosphate synthase subunit 2)
- SPTBN4 (spectrin beta, non-erythrocytic 4)
- MBOAT7 (membrane bound acylglycerophosphatidylinositol O-acyltransferase MBOAT7)
- NARS2 (asparaginyl-tRNA synthetase 2, mitochondrial)
- FBXO31 (F-box protein 31)
- ZC3H14 (zinc finger CCCH-type containing 14)
- EDC3 (enhancer of mRNA decapping 3)
- LMAN2L (lectin, mannose binding 2 like)
- MED25 (mediator complex subunit 25)
- TRAPPC9 (trafficking protein particle complex subunit 9)
- PIGY (phosphatidylinositol glycan anchor biosynthesis class Y)
- DOCK7 (dedicator of cytokinesis 7)
- TBCK (TBC1 domain containing kinase)
- PIGS (phosphatidylinositol glycan anchor biosynthesis class S)
- METTL23 (methyltransferase 23, arginine)
- TBC1D20 (TBC1 domain family member 20)
- NADK2 (NAD kinase 2, mitochondrial)
- B3GALNT2 (beta-1,3-N-acetylgalactosaminyltransferase 2)
- FCSK (fucose kinase)

Score below 0.1, mostly text-mined (42):
- TGFB1 (transforming growth factor beta 1)
- BLOC1S2 (biogenesis of lysosomal organelles complex 1 subunit 2)
- CD40 (CD40 molecule)
- IL6 (interleukin 6)
- MAPK3 (mitogen-activated protein kinase 3)
- ACTB (actin beta)
- AMD1 (adenosylmethionine decarboxylase 1)
- AMD1P2 (adenosylmethionine decarboxylase 1 pseudogene 2)
- CD40LG (CD40 ligand)
- COL1A2 (collagen type I alpha 2 chain)
- CSF2 (colony stimulating factor 2)
- DAP (death associated protein)
- DUSP5 (dual specificity phosphatase 5)
- FCGR2A (Fc gamma receptor IIa)
- FCGR2B (Fc gamma receptor IIb)
- IL2 (interleukin 2)
- IL10 (interleukin 10)
- LBR (lamin B receptor)
- MGMT (O-6-methylguanine-DNA methyltransferase)
- CXCL9 (C-X-C motif chemokine ligand 9)
- MMP2 (matrix metallopeptidase 2)
- MMP9 (matrix metallopeptidase 9)
- SERPINE1 (serpin family E member 1)
- PIK3CA (phosphatidylinositol-4,5-bisphosphate 3-kinase catalytic subunit alpha)
- PIK3CB (phosphatidylinositol-4,5-bisphosphate 3-kinase catalytic subunit beta)
- PIK3CD (phosphatidylinositol-4,5-bisphosphate 3-kinase catalytic subunit delta)
- PIK3CG (phosphatidylinositol-4,5-bisphosphate 3-kinase catalytic subunit gamma)
- PON1 (paraoxonase 1)
- PTPRC (protein tyrosine phosphatase receptor type C)
- TIMP1 (TIMP metallopeptidase inhibitor 1)
- TNFRSF1B (TNF receptor superfamily member 1B)
- UCHL1 (ubiquitin C-terminal hydrolase L1)
- VWF (von Willebrand factor)
- FCGR2C (Fc gamma receptor IIc (gene/pseudogene))
- ZFP30 (ZFP30 zinc finger protein)
- AHDC1 (AT-hook DNA binding motif containing 1)
- SGSM3 (small G protein signaling modulator 3)
- IGHV3-75 (immunoglobulin heavy variable 3-75 (pseudogene))
- ACP6 (acid phosphatase 6, lysophosphatidic)
- RTEL1 (regulator of telomere elongation helicase 1)
- NGLY1 (N-glycanase 1)
- MIR382 (microRNA 382)

UMLS: C3810365
